# Glycolysis / Gluconeogenesis

Organism: Danio rerio
Source: FishEnrichr library KEGG 2019
Set type: genes taking part in a curated pathway

Genes (76):
acss1, acss2, acss2l, adh5, adpgk, adpgk2, akr1a1a, akr1a1b, aldh16a1, aldh1a3, aldh2.1, aldh2.2, aldh3a1, aldh3a2a, aldh3a2b, aldh3b1, aldh3b4, aldh7a1, aldh9a1a.1, aldh9a1b, aldoaa, aldoab, aldob, aldoca, aldocb,
bpgm, dlat, dldh, eno1a, eno1b, eno2, eno3, eno4, fbp1a, fbp1b, fbp2, g6pc1a.1, g6pc1a.2, g6pc1b, g6pc3, galm, gapdh, gapdhs, gck, gpia, gpib, hk1, hk2, hkdc1, ldha,
ldhba, ldhbb, minpp1a, minpp1b, pck1, pck2, pdha1a, pdha1b, pdhb, pfkla, pfklb, pfkma, pfkmb, pfkpa, pfkpb, pgam1a, pgam1b, pgam2, pgk1, pgm1, pgm2, pklr, pkma, pkmb, tpi1a,
tpi1b
